Organism: Gallus gallus
Source: miEAA, GO Annotations indirect mature

microRNAs (2):
- gga-miR-199-5p
- gga-miR-23b-5p

microRNA set: intercalated disc (GO:0014704)
